Cell type: S-cones, Retina
Species: Mus musculus
Database: singleCellBase
Papers: Conditional deletion of Des1 in the Mouse retina does not impair the visual cycle in cones
Tissue: Retina

Markers, PMID 30645148 (1):
- Opnsw1
